GO term: uridylyltransferase activity
Species: Dictyostelium discoideum
Database: Gene Ontology annotations
Description: Catalysis of the transfer of an uridylyl group to an acceptor.
Identifier: GO:0070569
Synonyms: uridyl transferase activity; uridyltransferase activity
Parent terms: is a nucleotidyltransferase activity
Child terms with annotated genes: UDP-N-acetylglucosamine diphosphorylase activity (1); UDP-glucose:hexose-1-phosphate uridylyltransferase activity (1); RNA uridylyltransferase activity (3); UTP-monosaccharide-1-phosphate uridylyltransferase activity (2)
Aspect: molecular function
Evidence codes: IEA electronic annotation

Genes annotated directly (3):
- uap1 (UDP-N-acetylgalactosamine pyrophosphorylase): enables, IEA
- uppA (UDP-glucose pyrophosphorylase): enables, IEA
- ugpB (UDP-glucose pyrophosphorylase 2): enables, IEA

Further genes annotated to more specific terms (4):
DDB_G0281431, DDB_G0282525, DDB_G0271962, DDB_G0278425
